Organism: Saccharomyces cerevisiae S288C
Source: Alliance of Genome Resources disease annotations
Evidence codes: IEA electronic annotation

Associated genes (2):
- STV1 (H(+)-transporting V0 sector ATPase subunit a): implicated via orthology, IEA based on ATP6V0A2 (Hsa)
- VPH1 (H(+)-transporting V0 sector ATPase subunit a): implicated via orthology, IEA based on ATP6V0A2 (Hsa)

Disease: autosomal recessive cutis laxa type IIA
An autosomal recessive cutis laxa type II classic type that has material basis in homozygous or compound heterozygous mutations in the ATP6V0A2 gene on chromosome 12q24.
Identifier: DOID:0070134
Synonyms: ARCL2; ARCL2A; cutis laxa, Debre type; Cutis Laxa With Bone Dystrophy; CUTIS LAXA WITH CONGENITAL DISORDER OF GLYCOSYLATION; Cutis Laxa With Growth And Developmental Delay
Parent terms: is a autosomal recessive cutis laxa type II classic type
